GO term: membrane raft localization
Species: Arabidopsis thaliana
Database: Gene Ontology annotations
Description: Any process in which membrane rafts are transported to, or maintained in, a specific location. Membrane rafts are small (10-200 nm), heterogeneous, highly dynamic, sterol- and sphingolipid-enriched membrane domains that compartmentalize cellular processes.
Identifier: GO:0051665
Synonyms: establishment and maintenance of membrane raft localization; lipid raft localization; membrane raft localisation
Parent terms: is a localization within membrane
Aspect: biological process
Evidence codes: IBA biological aspect of ancestor; IDA direct assay

Genes annotated directly (2):
- AT2G45820 (Remorin family protein): acts upstream of or within, IDA PMID:31575745 | involved in, IBA
- AT3G61260 (Remorin family protein): acts upstream of or within, IDA PMID:31575745 | involved in, IBA
